microRNA set: resolution of recombination intermediates (GO:0071139)
Species: Homo sapiens
Database: miEAA, GO Annotations indirect mature

microRNAs (94):
- hsa-miR-101-3p
- hsa-miR-1200
- hsa-miR-1273h-5p
- hsa-miR-1293
- hsa-miR-149-3p
- hsa-miR-155-5p
- hsa-miR-1827
- hsa-miR-1910-3p
- hsa-miR-192-5p
- hsa-miR-193b-3p
- hsa-miR-1976
- hsa-miR-215-5p
- hsa-miR-222-3p
- hsa-miR-2467-3p
- hsa-miR-26b-5p
- hsa-miR-30b-3p
- hsa-miR-3127-5p
- hsa-miR-3144-3p
- hsa-miR-3187-3p
- hsa-miR-3190-3p
- hsa-miR-3192-5p
- hsa-miR-320a-3p
- hsa-miR-323a-5p
- hsa-miR-3612
- hsa-miR-3616-5p
- hsa-miR-3675-3p
- hsa-miR-3689a-3p
- hsa-miR-3689b-3p
- hsa-miR-3689c
- hsa-miR-3692-3p
- hsa-miR-377-5p
- hsa-miR-3934-3p
- hsa-miR-4257
- hsa-miR-4269
- hsa-miR-4279
- hsa-miR-4324
- hsa-miR-4426
- hsa-miR-4480
- hsa-miR-4483
- hsa-miR-4514
- hsa-miR-4524b-3p
- hsa-miR-4529-5p
- hsa-miR-455-3p
- hsa-miR-4645-3p
- hsa-miR-4647
- hsa-miR-4662b
- hsa-miR-4668-3p
- hsa-miR-4668-5p
- hsa-miR-4684-5p
- hsa-miR-4692
- hsa-miR-4722-3p
- hsa-miR-4728-5p
- hsa-miR-4742-5p
- hsa-miR-4762-5p
- hsa-miR-4795-5p
- hsa-miR-490-3p
- hsa-miR-5002-5p
- hsa-miR-544b
- hsa-miR-548at-5p
- hsa-miR-5571-5p
- hsa-miR-5584-5p
- hsa-miR-5700
- hsa-miR-573
- hsa-miR-605-5p
- hsa-miR-6076
- hsa-miR-6086
- hsa-miR-624-5p
- hsa-miR-6499-3p
- hsa-miR-650
- hsa-miR-6511a-5p
- hsa-miR-6516-5p
- hsa-miR-652-3p
- hsa-miR-660-3p
- hsa-miR-6715b-5p
- hsa-miR-6727-3p
- hsa-miR-6747-3p
- hsa-miR-6779-5p
- hsa-miR-6780a-5p
- hsa-miR-6785-5p
- hsa-miR-6789-3p
- hsa-miR-6791-3p
- hsa-miR-6797-3p
- hsa-miR-6799-5p
- hsa-miR-6807-5p
- hsa-miR-6823-5p
- hsa-miR-6829-3p
- hsa-miR-6854-5p
- hsa-miR-6869-5p
- hsa-miR-6883-5p
- hsa-miR-7106-5p
- hsa-miR-7851-3p
- hsa-miR-875-5p
- hsa-miR-876-3p
- hsa-miR-889-3p
